# skeletal muscle satellite cell activation

Organism: Mus musculus
Source: Gene Ontology annotations
Aspect: biological process
Evidence codes: IDA direct assay; IMP mutant phenotype

The change of a skeletal muscle satellite cell from a mitotically quiescent to a mitotically active state following exposure to some activating factor such as a cellular or soluble ligand. In adult muscle, satellite cells become activated to divide and differentiate in response to muscle damage.

Genes annotated directly (3):
- Megf10 (multiple EGF-like-domains 10): involved in, IMP PMID:18056409
- Wnt7a (WNT family member 7A): acts upstream of or within, IDA PMID:19497282
- Ephb1 (Eph receptor B1): involved in, IMP PMID:27446912

Further genes annotated to more specific terms (4):
Klf5 Kpna1 Snhg15 Xirp1

Identifier: GO:0014719
Parent terms: is a cell activation
Child terms with annotated genes: satellite cell activation involved in skeletal muscle regeneration (4)
